Signature: Brain_Chen-Plotkin08_747genes
Species: Homo sapiens
Database: GeneSigDB
Description: Supplementary Table 3. Transcripts showing differential expression in GRN+ FTLD-U compared to normal controls; 6 FTLD-U cases with progranulin gene abnormalities (GRN+ FTLD-U) were compared to 8 normal controls on Affymetrix U133A microarrays. A statistical cutoff of p<0.001 was used to identify genes with differential expression  which were then ranked based on fold change (FC  disease/normal). All genes with fold change >2  identified by GeneSymbol and name  are shown for frontal cortex samples.
Tissue: Brain
Study organism: Human
Platform: affy_U133A
Source paper: PMID 18223198, TableS31

Genes (613):
AACS, AASS, ABCA8, AC010859.1, AC011333.1, AC040173.1, AC073610.1, AC124309.1, ACACB, ACOT7, ACSF2, ACTL6B, ACTN2, ACTR3B, ADAM23, ADCYAP1, ADD2, ADGRB2, ADGRL1, ADIPOR2, ADORA3, AEBP1, AHNAK, AK5, AKR1C2,
AMPH, ANGPT1, ANKRD34C, ANO3, ANXA3, AP1S1, AP3B2, APBA2, APLNR, APOD, AQP4, ARHGAP32, ARHGAP44, ARHGDIG, ARHGEF3, ARHGEF40, ARHGEF9, ARL4C, ARMC9, ARPP19, ARPP21, ASCL1, ATP1A2, ATP2A2, ATP2B1,
ATP2B3, ATP5MJ, ATP6V0A1, ATP6V1A, ATP8A2, B4GALT6, BAIAP2, BAMBI, BASP1, BAZ1A, BBS7, BCL11A, BCL11B, BEX1, BLNK, BMERB1, BMPR1A, BRINP2, BSCL2, BSN, BTBD8, C1orf115, C3AR1, C4B, C5orf22,
CABP1, CACNA1G, CACNB4, CACNG3, CALD1, CALM3, CALY, CAMK1D, CAMK1G, CAMK2A, CAMK2B, CAMKK2, CAMKV, CAP2, CAPN2, CARTPT, CAVIN1, CCNA1, CCND1, CCR1, CD200, CD2AP, CD302, CD47, CD58,
CD84, CDC42, CDH1, CDH18, CDK14, CDK5R1, CDKN1C, CEP15, CEP170B, CERS6, CFLAR, CHD7, CHGA, CHGB, CHL1, CHN1, CHRM3, CISD1, CIT, CKMT1A, CLEC7A, CLSTN1, CLSTN3, CNKSR2, CNR1,
CNTNAP1, CNTNAP2, COBLL1, COL1A2, COL8A2, CPM, CREB3L2, CRYM, CSRNP3, CTSH, CUX2, CYFIP2, CYRIA, DAB2, DCLK1, DCN, DCTN1, DDR1, DGKZ, DIRAS2, DLG2, DLG3, DLG4, DLGAP1, DLGAP2,
DMTN, DOC2A, DOCK2, DPP6, DPYD, DTNA, DTX4, DYNC1I1, DZIP3, ECM2, EEF1A2, EFHD1, EFHD2, EFNB3, EGFR, EGR3, EHD3, ELAPOR1, ELAVL4, ELOVL4, EMX2, ENC1, ENO2, EPHA4, EPHB6,
EPS8, ERBIN, ERC2, EVI2B, EZR, FABP3, FAIM2, FAM111A, FAM153A, FAM234B, FBLN1, FBXL2, FBXO34, FBXW7, FCGRT, FCHSD2, FGF13, FGF9, FGL2, FGR, FHL5, FKBP1B, FLI1, FMO2, FOXD1,
FOXO1, FRMD4B, FRMPD4, FSD1, FXYD5, FXYD6, FXYD7, FYCO1, FZD2, FZD7, GABBR2, GABRA1, GABRB3, GAD1, GAD2, GALNT6, GAP43, GAS1, GAS7, GATM, GDAP1L1, GFRA2, GIMAP4, GIMAP6, GLS,
GLS2, GMPR, GNAO1, GNAS, GNG3, GOLGA1, GOLIM4, GPI, GPNMB, GPR22, GPR6, GPRASP1, GRIA1, GRIA3, GRIN1, GRM5, GRM7, GSN, GULP1, HBP1, HCCS, HDAC1, HEG1, HIGD1B, HIP1R,
HLA-DMB, HMG20B, HMGCR, HNMT, HOMER1, HOPX, HPCA, HPCAL1, HPCAL4, HPRT1, HSPH1, HTR2A, ICAM5, ID1, ID3, ID4, IDS, IFI16, IGF2, IGFBP5, IKBKB, IL17RB, INA, INPP5F, IPCEF1,
IQSEC3, ISYNA1, ITGA8, ITPKA, ITPKB, ITPR1, ITPR2, ITPRID2, ITSN1, KALRN, KANK1, KANK2, KCNAB1, KCNAB2, KCNB1, KCND3, KCNJ4, KCNK1, KCNQ2, KDR, KIAA0513, KIAA1549L, KIF3C, KLC1, KLC2,
KLF2, KLF4, KTN1, L1CAM, LAMB2, LAMP2, LAMP5, LARGE1, LARP7, LCAT, LDB2, LEF1, LHFPL2, LIMA1, LMO4, LPCAT4, LRIF1, LRRC1, LRRC49, LRRC8B, LST1, LY6H, LY86, LYZ, MAF,
MAP1B, MAP2, MAP3K9, MAST3, MATN2, MBD2, MCM7, MDH2, MEF2C, MEST, MICAL2, MID1IP1, MIR568, MLLT11, MNDA, MOAP1, MSX1, MT1F, MYH10, MYT1L, NAP1L2, NAP1L3, NBPF20, NCALD, NCDN,
NDE1, NDRG4, NEBL, NEDD4L, NEFL, NELL1, NELL2, NET1, NETO2, NLGN4X, NMI, NMNAT2, NOL4, NOTCH2, NOTCH3, NPTX1, NPTXR, NR2F2, NRGN, NRN1, NRXN1, NRXN3, NSF, NT5DC3, NUDT11,
OGDHL, OLFM1, OLFML2A, OLFML3, OMD, OPA1, OPCML, OPN3, OSBPL10, P2RY14, PAIP1, PAK3, PAK6, PARD3, PARP4P2, PCLO, PCP4, PCSK1N, PCSK2, PCYOX1L, PDE4A, PDE4DIP, PDE8A, PDP1, PGAP4,
PGBD5, PHF24, PHYHIP, PIEZO2, PKNOX2, PKP4, PLBD1, PLCB1, PLCE1, PLD3, PLK2, PLXNB1, PNMA2, PNMA8A, PPFIA4, PPME1, PPP3CA, PPP3CB, PPP3R1, PRDM2, PRELP, PREPL, PRKAR1B, PRKAR2B, PRKCB,
PRKCZ, PRKD3, PRKX, PRSS3, PSD3, PTDSS1, PTGDS, PTK2B, PTPN13, PTPN20, PTPRB, PTPRN, PTPRO, PTPRR, PTPRT, QKI, R3HDM1, RAB15, RAB29, RAB2A, RAB6B, RALYL, RAP1GAP, RAPGEF3, RAPGEFL1,
RARRES2, RASGRP1, RASGRP3, RASL10A, RASL12, RASSF4, RDX, REEP1, RFK, RFPL1S, RFPL2, RFTN1, RGS17, RGS4, RGS5, RGS7, RHOQ, RIMBP2, RIMS1, RIN2, RNASE1, RNF41, RP11-48B14.2, RP4-788L13.1, RPH3A,
RREB1, RTN1, RTN3, RUFY3, RUNDC3A, RUNDC3B, RYR2, S100A4, SASH1, SATB2, SCAMP5, SCG2, SCG5, SCN2A, SCN3B, SEH1L, SELENOP, SELL, SEPTIN10, SEPTIN10P1, SEPTIN11, SEPTIN6, SERPINI1, SEZ6L, SEZ6L2,
SH3GL2, SHANK2, SHISAL1, SIDT1, SIPA1L1, SLC12A5, SLC17A7, SLC25A22, SLC25A24, SLC30A3, SLC39A8, SLC6A12, SLC7A11, SLC8A2, SLC9A6, SLCO1A2, SNAP25, SNAP91, SNCA, SNCB, SNX10, SPARC, SPATS2, SPRYD7, SRD5A1,
SRGAP3, SRPK3, SSPN, ST6GALNAC5, STEAP3, STMN2, STMN4, STS, STX1A, STYK1, SUB1, SULT4A1, SUSD4, SV2A, SV2B, SYN1, SYN2, SYN3, SYNC, SYNGR1, SYNJ1, SYP, SYT1, SYT5, TAC1,
TAGLN3, TASOR, TBL1X, TCF12, TGFB1I1, TGFBR3, THBS2, THY1, TIMP3, TJP1, TJP2, TLN2, TLR5, TMEFF1, TMEM151B, TMEM158, TMEM268, TMEM47, TMEM59L, TMEM63A, TNFSF10, TNS1, TNS2, TOB2, TOLLIP,
TRHDE, TRIM36, TRIM37, TRIOBP, TSPAN13, TSPAN6, TSPYL1, TSPYL4, TTC9, TUBB2A, TUBB2B, TUBB3, TUBB4A, TUBB4B, TUFT1, UBE2N, UCHL1, USH1C, VAMP2, VCAN, VEZF1, VSNL1, WASF1, WDR47, WDR7,
WIPF1, WWOX, XK, YWHAZ, ZBTB20, ZFHX3, ZFHX4, ZIC1, ZMAT4, ZNF184, ZNF304, ZNF365, ZNF652
